# Mevastatin

Organism: Homo sapiens
Source: Harmonizome dataset DrugBank Drug Targets
Set type: drug
Association: protein-drug associations by manual literature curation
Measurement: association by literature curation

A carboxylic ester that is pravastatin that is lacking the allylic hydroxy group and in which the lactone moiety has been hydrolysed to the corresponding delta-hydroxy-carboxylic acid. A hydroxymethylglutaryl-CoA reductase inhibitor (statin) isolated from Penicillium citrinum and from Penicillium brevicompactum, its clinical use as a lipid-regulating drug ceased following reports of toxicity in animals. (Chemical Entities of Biological Interest Ontology, CHEBI_34848)

Genes (2):
- HMGCR (3-hydroxy-3-methylglutaryl-CoA reductase)
- CES1 (carboxylesterase 1)

Link: http://www.drugbank.ca/drugs/DB06693
